# antimicrobial humoral response

Organism: Gallus gallus
Source: Gene Ontology annotations
Aspect: biological process
Evidence codes: IDA direct assay; IEA electronic annotation; ISS sequence or structural similarity; TAS traceable author statement

An immune response against microbes mediated through a body fluid. Examples of this process are seen in the antimicrobial humoral response of Drosophila melanogaster and Mus musculus.

Genes annotated directly (3):
- Q9PRS8: involved in, IDA PMID:18258195
- COLEC11 (collectin subfamily member 11): involved in, IEA; ISS
- TF (transferrin (ovotransferrin)): involved in, TAS PMID:3032619

Further genes annotated to more specific terms (33):
- A0A8V0XEJ0
- A0A8V0XEJ5
- A0A8V1A6N8
- AVD (avidin)
- CATH1 (cathelicidin 1)
- CATH2 (cathelicidin 2)
- CATH3 (cathelicidin 3)
- CATHB1 (cathelicidin B1)
- CCL29 (C-C motif chemokine ligand 29)
- CCL30B (C-C motif chemokine ligand 30B)
- CCL31 (C-C motif chemokine ligand 31)
- CCLI8 (C-C motif chemokine ligand 18)
- CCLL33 (C-C motif chemokine ligand 33)
- CX3CL1 (C-X3-C motif chemokine ligand 1)
- CXCL13 (C-X-C motif chemokine ligand 13)
- CXCL13L3 (C-X-C motif chemokine ligand 13-like 3)
- FGB (fibrinogen beta chain)
- GAPDH (glyceraldehyde-3-phosphate dehydrogenase)
- GNLY (granulysin)
- H2B-I
- H2B-VII
- H2BC35 (H2B clustered histone 35)
- H2BC38 (H2B clustered histone 38)
- HIST1H2B5L (histone cluster 1, H2B-V-like (similar to human histone cluster 1, class H2B genes))
- HRG (histidine rich glycoprotein)
- IL8L1 (interleukin 8-like 1)
- IL8L2 (interleukin 8 like 2)
- JCHAIN (joining chain of multimeric IgA and IgM)
- LOC100859272 (WAP four-disulfide core domain protein 2-like)
- MELTF (melanotransferrin)
- P01875
- SXPH (saxiphilin)
- WFDC2 (WAP four-disulfide core domain 2)

Identifier: GO:0019730
Parent terms: is a humoral immune response; is a defense response to symbiont
Child terms with annotated genes: antibacterial humoral response (18); antifungal humoral response (1); antimicrobial humoral immune response mediated by antimicrobial peptide (24)
